Organism: Mus musculus
Source: miEAA, miRWalk GO mature

microRNAs (25):
mmu-miR-758-3p, mmu-miR-30e-5p, mmu-miR-297a-5p, mmu-miR-301b-3p, mmu-miR-7b-5p, mmu-miR-340-5p, mmu-miR-495-3p, mmu-miR-149-5p, mmu-miR-15a-5p, mmu-miR-34b-5p, mmu-let-7d-5p, mmu-miR-132-3p, mmu-miR-362-5p, mmu-miR-30d-5p, mmu-miR-541-5p, mmu-miR-136-5p, mmu-miR-324-3p, mmu-miR-381-3p, mmu-miR-124-3p, mmu-miR-19b-3p, mmu-let-7b-5p, mmu-miR-223-3p, mmu-mir-132, mmu-miR-206-3p, mmu-miR-30a-5p

microRNA set: GO0051965 positive regulation of synapse assembly
